microRNA set: exon-exon junction complex (GO:0035145)
Species: Homo sapiens
Database: miEAA, GO Annotations indirect mature

microRNAs (142):
hsa-let-7a-5p, hsa-let-7b-5p, hsa-let-7c-5p, hsa-let-7d-5p, hsa-let-7e-5p, hsa-let-7f-5p, hsa-let-7g-5p, hsa-let-7i-5p, hsa-miR-1233-5p, hsa-miR-1236-5p, hsa-miR-124-3p, hsa-miR-1251-5p, hsa-miR-125b-5p, hsa-miR-1270, hsa-miR-1273h-5p, hsa-miR-1278, hsa-miR-128-3p, hsa-miR-134-5p, hsa-miR-136-5p, hsa-miR-139-3p, hsa-miR-142-5p, hsa-miR-144-3p, hsa-miR-148b-3p, hsa-miR-149-3p, hsa-miR-155-5p,
hsa-miR-182-5p, hsa-miR-1825, hsa-miR-183-5p, hsa-miR-186-5p, hsa-miR-188-5p, hsa-miR-18a-3p, hsa-miR-193b-3p, hsa-miR-200c-5p, hsa-miR-202-3p, hsa-miR-20a-5p, hsa-miR-21-5p, hsa-miR-219a-2-3p, hsa-miR-219b-3p, hsa-miR-222-3p, hsa-miR-2277-3p, hsa-miR-26b-5p, hsa-miR-30b-3p, hsa-miR-30c-1-3p, hsa-miR-30c-2-3p, hsa-miR-3115, hsa-miR-3118, hsa-miR-3136-5p, hsa-miR-3150a-5p, hsa-miR-3150b-3p, hsa-miR-3150b-5p,
hsa-miR-3153, hsa-miR-324-3p, hsa-miR-331-3p, hsa-miR-340-5p, hsa-miR-3606-3p, hsa-miR-3622b-5p, hsa-miR-3660, hsa-miR-3664-5p, hsa-miR-3689a-3p, hsa-miR-3689b-3p, hsa-miR-3689c, hsa-miR-371a-3p, hsa-miR-378a-3p, hsa-miR-3929, hsa-miR-3976, hsa-miR-423-3p, hsa-miR-425-5p, hsa-miR-4268, hsa-miR-4439, hsa-miR-4454, hsa-miR-4458, hsa-miR-4478, hsa-miR-4500, hsa-miR-4513, hsa-miR-4524a-3p,
hsa-miR-4526, hsa-miR-4531, hsa-miR-4635, hsa-miR-4645-3p, hsa-miR-4668-5p, hsa-miR-4714-5p, hsa-miR-4728-5p, hsa-miR-4784, hsa-miR-483-3p, hsa-miR-484, hsa-miR-485-5p, hsa-miR-513a-3p, hsa-miR-513c-3p, hsa-miR-514a-5p, hsa-miR-518a-3p, hsa-miR-518b, hsa-miR-518c-3p, hsa-miR-518d-3p, hsa-miR-518f-3p, hsa-miR-5197-5p, hsa-miR-548u, hsa-miR-550a-3p, hsa-miR-550b-3p, hsa-miR-5590-3p, hsa-miR-561-3p,
hsa-miR-593-5p, hsa-miR-6124, hsa-miR-615-3p, hsa-miR-620, hsa-miR-665, hsa-miR-6728-3p, hsa-miR-6729-3p, hsa-miR-6733-5p, hsa-miR-6736-3p, hsa-miR-6739-5p, hsa-miR-6778-5p, hsa-miR-6779-5p, hsa-miR-6780a-3p, hsa-miR-6780a-5p, hsa-miR-6785-5p, hsa-miR-6788-5p, hsa-miR-6799-5p, hsa-miR-6855-3p, hsa-miR-6857-3p, hsa-miR-6866-3p, hsa-miR-6871-5p, hsa-miR-6883-5p, hsa-miR-6884-5p, hsa-miR-6888-5p, hsa-miR-7106-5p,
hsa-miR-7160-5p, hsa-miR-7161-5p, hsa-miR-7162-3p, hsa-miR-744-5p, hsa-miR-765, hsa-miR-7977, hsa-miR-8087, hsa-miR-8485, hsa-miR-877-3p, hsa-miR-877-5p, hsa-miR-887-5p, hsa-miR-888-3p, hsa-miR-92a-3p, hsa-miR-92b-3p, hsa-miR-93-5p, hsa-miR-98-5p, hsa-miR-99b-5p
